Gene list: glucosamine-containing compound catabolic process (GO:1901072)
Species: Caenorhabditis elegans
Database: WormEnrichr library Coexpression Predicted GO Biological Process 2018
Set type: genes predicted for the term from their co-expression with genes already linked to it

Genes (185):
flh-3, cav-1, unc-84, dpy-30, elt-7, cdc-14, srdf-2.2, flwr-1, lin-32, ttr-52, ets-7, crn-6, flh-1, Y105E8B.9, eya-1, nrde-3, cyb-1, rsp-1, ham-3, lin-66, cyn-8, mig-2, plpp-1.3, sdc-1, pcp-5,
add-2, Y41E3.8, atg-4.1, gba-3, arf-1, fkh-2, cdk-4, mig-13, ife-2, kbp-2, mgrn-1, C56E6.2, F22B8.7, mis-12, ergi-1, gana-1, sec-22, hadb-1, vhl-1, ftn-2, F59B2.3, plr-1, gei-4, sup-36, rnp-2,
ergi-3, Y105C5B.8, rabr-1, gphr-2, F33H2.3, bra-1, cst-1, tam-1, asd-1, nlp-31, mecr-2, cdt-1, cdf-2, rnp-3, gna-1, hlh-2, mdf-2, R10E4.9, pdi-2, yif-1, ugt-23, sex-1, ham-1, acdh-7, hmg-1.1,
atg-2, tsp-21, snrp-3, pen-2, cec-4, cdc-25.2, snr-3, unc-37, ztf-11, pix-1, pcm-1, skr-10, pak-1, lin-37, epg-2, ppt-1, mocs-1, taf-11.1, his-72, dhhc-1, rnst-2, copz-1, epg-7, unc-39, lgg-1,
pax-3, elt-1, hlh-14, hst-2, sel-12, vang-1, cnd-1, gbh-1, Y34B4A.2, nob-1, pyr-1, psa-3, thoc-3, sorf-1, asna-1, dao-3, R07B7.10, sli-1, prx-12, glo-1, cdl-1, spcs-1, T03F6.3, hrpa-1, cyp-35D1,
R04B3.2, sor-3, gut-2, sms-2, erd-2.1, sptf-1, gadr-3, rsp-6, zeel-1, R04A9.7, lnp-1, cyn-5, mcm-7, rsp-4, pcyt-1, bir-1, snx-17, cpt-6, pbrm-1, skr-7, dhhc-9, atg-16.1, end-1, unc-130, mec-8,
C31H2.4, R03E9.2, asm-1, apm-3, sdn-1, swan-1, cth-1, gst-42, lsy-2, mdt-18, alg-2, syx-3, pri-1, apc-11, baf-1, snfc-5, repo-1, hmg-1.2, ets-8, snrp-40.1, pha-4, dve-1, lin-53, C33G3.4, set-1,
F22B5.10, tbx-2, prx-1, ceh-36, hel-1, elof-1, dif-1, ntl-2.1, ubc-3, rsp-2
